Organism: Xenopus laevis
Source: Gene Ontology annotations
Aspect: biological process
Evidence codes: IC inferred by curator

Genes annotated directly (1):
- rock1.L (Rho-associated, coiled-coil containing protein kinase 1 L homeolog): acts upstream of or within positive effect, IC PMID:28427856

GO term: contact inhibition
The series of events in which information about the density of cells in a population is received by direct cell-cell contact and is converted into a molecular signal, resulting in the cessation of cell growth or proliferation.
Identifier: GO:0060242
Parent terms: is a detection of cell density
